microRNA set: negative regulation of mitotic cell cycle
Species: Homo sapiens
Database: miEAA, miRPathDB GO Biological process mature

microRNAs (54):
hsa-miR-92a-3p, hsa-miR-5003-5p, hsa-miR-219a-5p, hsa-miR-26a-5p, hsa-miR-518c-3p, hsa-miR-92b-3p, hsa-miR-497-5p, hsa-miR-185-5p, hsa-miR-331-3p, hsa-miR-193b-3p, hsa-miR-300, hsa-miR-182-5p, hsa-miR-206, hsa-miR-15a-5p, hsa-miR-212-3p, hsa-miR-429, hsa-miR-34c-5p, hsa-miR-708-5p, hsa-miR-29a-3p, hsa-miR-20a-5p, hsa-miR-449a, hsa-miR-223-3p, hsa-miR-21-5p, hsa-miR-130a-3p, hsa-miR-1-5p,
hsa-miR-205-5p, hsa-miR-25-3p, hsa-miR-125b-5p, hsa-miR-152-3p, hsa-miR-130b-3p, hsa-miR-155-5p, hsa-miR-145-5p, hsa-miR-224-5p, hsa-miR-184, hsa-miR-127-3p, hsa-miR-574-3p, hsa-miR-215-5p, hsa-miR-503-3p, hsa-miR-148a-3p, hsa-miR-18a-5p, hsa-miR-34a-5p, hsa-miR-187-3p, hsa-miR-200c-3p, hsa-miR-191-5p, hsa-miR-663a, hsa-miR-491-5p, hsa-miR-30a-5p, hsa-miR-200a-3p, hsa-miR-106a-5p, hsa-miR-34a-3p,
hsa-miR-125a-5p, hsa-miR-492, hsa-miR-23b-3p, hsa-miR-15b-5p
